# PMC7566571-supp 075176.120 Supplemental Tables.xlsx-Supplemental Table S9-Down In OE HAC 2

Organism: Homo sapiens
Source: Enrichr library Rummagene signatures
Set type: gene sets mined from supplementary tables of open-access papers
Resource: https://rummagene.com/

Labelled down (149):
ADAR AGL ANKRD12 APH1B ARRDC2 ASB8 ATP6V1A ATP6V1D BIRC3 BST2 CAMSAP2 CASP1 CBLB CCL20 CCL8 CDS2 CHKB CHMP5 CLIP1 CYTH1 DDX17 DEPP1 DIP2B EIF2AK2 ENO2
EPSTI1 EVI2A FBXO6 FNIP2 FRMD6 GCNT3 GDF15 GID8 GPR19 H1-10 H1-2 H2AC18 H2AC19 H2AC20 H2AC4 H2AC8 H2BC13 H2BC5 HECA HELZ2 HERC6 HFE HINT3 HMGCS1 HTATIP2
IDS IFI27 IFI27L1 IFI27L2 IFI44L IFIH1 IFIT3 IFITM1 IFITM3 IL18BP IRF7 IRF9 KCTD9 LAP3 LY6E MAP2K1 MBP MFSD1 MFSD12 MLLT11 MT1X MT2A MT3 MX1 MX2
MYD88 MYL12A MYL12B NAP1L5 NCK2 NCOA7 NFIL3 NKIRAS2 NMB NOL3 NUDT21 OAS1 OAS2 OAS3 OSGIN1 PARP10 PARP14 PARP9 PCNX4 PEX19 PGM2L1 PHF11 PIGC PIM1 PLCG2
PLEKHA4 PLK2 PPME1 PSMA3 PTBP3 PTGER2 PTGER4 RAB3GAP1 RBCK1 REC8 RGS2 RPIA RSAD2 SAMD9L SCG2 SDHAF3 SKP1 SLC15A3 SLC15A4 SLC2A1 SLC40A1 SNX11 SOX7 SP100 SPP1
STAT1 STAT2 STC1 STX12 TIPARP TMEM245 TNFSF13B TOR1AIP1 TPST2 TRIM21 TRIM25 TRIM38 TRIM69 TULP4 TXNIP TYMP UBL3 UNC93B1 VPS26C WRAP73 WTAP XAF1 ZDHHC17 ZMAT3

Study: PMC7566571
